Organism: Homo sapiens
Source: ChEA3 tissue library, urinary
Content: genes co-expressed with the factor in samples of this tissue

Co-expressed genes (300):
CDX2, LBX1, NKX2-5, CERS1, GATA4, BRSK2, GBX1, NKX3-2, BARHL2, JPH3, CDT1, FZD9, LHX2, ZNF689, MPP2, DPYSL5, EN2, HAND1, DIRAS1, ENTREP3, RNF40, ZNF768, GEMIN4, CDC25A, NT5C3B,
SP9, RAC3, SYT3, MDC1, REEP2, NEUROG2, PITX3, EDC3, NKX2-8, NPAS1, UBE2O, RFC2, DMRTA2, EPOP, MAZ, DHFR, DNAAF5, HIRIP3, SMOC1, TCOF1, SETD1A, ISL2, RDM1, MCM2, LINC02693,
NCAPH, IGF2BP1, KHSRP, GRK6, SPINK2, INTS14, DPF1, NCAPD3, CHAF1A, SLAIN1, RP11-251G23.2, HMX3, HMX1, ESPL1, MYBL2, PARP1, GATA6, KCNC1, UTF1, HTR6, DCLRE1B, C22orf46P, UBE2S, HOXD13, USP39,
SSRP1, RPS2, RNASEH2A, COPS3, PCDH19, FOXB1, AGBL5, SNAP47, PDXP, DLX2, PLK1, PRC1, TIGD3, MAPK8IP2, PPP4C, CDCA5, FOXG1, HROB, SENP3, MCM7, DAXX, WNT10B, AHRR, RAD54L, POLA2,
BCOR, ARHGDIG, BIRC5, EFTUD2, PRRT4, CDC6, CDC45, VGLL2, CENPU, SLC35F1, NOC2L, FEN1, TUBG1, TOP3A, VAX2, RIMS4, MCM3, BYSL, RADX, XRCC6, ADAM11, PRMT5, MLST8, PELP1, DEAF1,
FTLP12, TAF5, NCAPD2, SRP68, CFAP119, CCT7, MRPL12, CKB, TP73, NABP2, NME4, MCM10, TMEM198, MNX1, PTF1A, EEF2, POLD1, ENO1, RFC5, XRCC3, FBL, EIF4A3, TMEM106C, DHX30, POU4F1,
FEV, MTHFD1, HDHD5, ABT1, FARSA, SLIT2, CFC1, DTL, NALF2, EXO1, SNRPB, KRT18P17, RRM1, HDDC3, TRIP13, ELOVL4, SNRPA1, RPS2P46, ELK1, SNCB, FNDC10, KPNB1, RP11-452G18.2, ORC1, MRPL37,
TRIM9, TIPIN, C1QBP, CDC7, HOXC13, ZNF282, PRR14, CBX2, MCM6, GLA, ASF1B, THAP10, SCML2, CDC23, RPA1, FKBPL, KRTAP19-1, RPL8, LRFN1, NAA10, WBP11, E2F1, FOXM1, PRMT2IP, ADCK2,
XTBD1, FBXL19, TAF5L, RPA2, TIMELESS, MASTL, TARS2, TLX3, KCNB2, SLFN11, PRCC, DARS2, PKMYT1, UBE2M, PPP5C, PAQR4, CRYGD, ZWINT, MPI, PDX1, CDKN2C, PUSL1, URAD, TACC3, DLX1,
CSK, ICMT, TRAP1, C19orf81, SMIM45, ARRB2, CDK16, FANCI, BHLHE23, CCT3, ESS2, CCDC140, UBL7, PRPF8, IGKV1OR1-1, HPRT1, TBXT, GTSE1, ERAL1, GLO1, NLE1, FOXRED2, TEDC2, GTPBP3, MANEAL,
PSMD3, ZNF777, C9orf40, RASL10B, MCMBP, MIF, ZNF473, TBC1D10B, CIAO1, SIX1, TIMM17B, ASB12, CDC25C, BCORL1, CILP2, ADCY1, PCGF6, LHX8, RPS2P55, CENPV, RANGAP1, ZNF503, KLHDC3, SMC1A, TEX36,
CTPS1, MRM2, SMG8, LMNB1, UNG, TICRR, CMTR1, PFAS, GTF3C1, ZKSCAN8P2, NOLC1, ENTR1, MKS1, PRPF19, NUP205, POLR3A, ALKBH5, NOP2, LLGL1, RRP7A, PA2G4, SAE1, PSMC3IP, HDAC3, KIF4A

Transcription factor: DLX4 (distal-less homeobox 4)
